Peritonitis
Homo sapiens, Harmonizome dataset DISEASES Text-mining Gene-Disease Association Evidence Scores 2025

A gastrointestinal system disease that involves inflammation of the peritoneum resulting from perforation of the gastrointestinal tract, which produces immediate chemical inflammation followed shortly by infection from intestinal organisms. Peritonitis can also result from appendicitis, diverticulitis, strangulating intestinal obstruction, pancreatitis, pelvic inflammatory disease, mesenteric ischemia, intraperitoneal blood, barium, or peritoneo-systemic shunts, drains, and dialysis catheters in the peritoneal cavity. The symptoms include abdominal pain and tenderness, fever, fluid in the abdomen, nausea, vomiting and low urine output. (Human Disease Ontology, DOID_8283)

Set type: disease
Association: gene-disease associations from automated text-mining of biomedical literature
Measurement: association by text-mining

Genes (1001):
ALB, CRP, IL1B, IL6, TNF, IL10, ITGAM, TLR4, IFNG, GPT, F2, ATP12A, ATP4A, CCL2, TLR2, IL1A, MEFV, CASP1, CD4, CXCL8, IL18, MPO, IL4, TGFB1, NLRP3,
ICAM1, ITGB2, CXCL1, GPR32, MYD88, IL17A, PTPRC, CD8A, TNFAIP6, CSF2, F3, FPR2, CCL3, SELL, FCGR3B, CCR2, FCGR3A, SELP, CSF3, ALOX15, IL13, HMGB1, ITGAX, CMKLR1, NLRC4,
LTB4R, NEK7, CCL5, INS, IL2, VCAM1, GPT2, AIM2, ELANE, MRC1, ACTB, ANXA1, TLR9, CXCR2, GAPDH, LCN2, SELE, PTGS2, REN, CSF1, AFP, FN1, AKT1, NFKB1, PXDNL,
PXDN, PLG, IL1R1, NFKBIA, ADA, NOD2, CXCL10, IL5, ARG1, STAT3, CAMP, CEACAM5, CD68, TLR3, GSDMD, IFNB1, ALOX5, LBP, CD86, IFNA1, C5AR1, KIT, PECAM1, NOS2, CCL4,
CX3CR1, MMP9, SST, EPO, FCGR2B, ORM2, CD34, CASP3, HP, ACE2, CLEC7A, CXCL2, ORM1, HMOX1, FCGR2A, LOX, PTH, PPARG, ITGAL, LTF, ACE, CD40, SYK, CTSG, FCGR1A,
TLR7, C3, CD19, VWF, THBD, FOXP3, SELPLG, SERPINE1, TIMD4, CD36, PLGRKT, HSH2D, CCR5, SCARB1, SCARB2, IL33, TNFRSF1A, TREM1, CD44, IL3, STAT1, PYCARD, JUN, GPR18, MAPK3,
CYBB, NLRP1, ANXA5, CD163, LY96, MERTK, FPR1, PLAT, SERPINC1, KNG1, CXCL12, CD80, PIK3CG, OCLN, CSF1R, IL22, SERPINA1, CXCR4, AGT, TRAF6, NTN1, PIK3CD, TLR5, B2M, BCL2,
PIK3CB, IRAK1, PIK3CA, LTA4H, PTGES, PRTN3, APOE, IRF3, TLR1, CD40LG, RARRES2, ICAM2, MTOR, AVP, SRC, CTSB, CCL11, TJP1, IL1RN, HIF1A, F11R, CCR1, STAT6, UBAC1, IL15,
RHOA, TTR, HAVCR1, EGF, POMC, CCR7, IL7, PTGER4, IKBKB, MMP8, LDLR, AGER, ADAM17, LEP, A2M, JAM3, AOC3, CXCR1, NCF1, TLR6, CDH5, EDN1, GOT2, FABP2, CX3CL1,
S100A9, CKM, CTNNB1, CD274, CD69, HGF, TIRAP, CASP8, CKB, CKMT2, CKMT1B, JAK2, NOS3, TIMP1, NOD1, NR1H4, SAA2, GCG, BCHE, ANO1, IFNW1, SAA1, ERV3-1, CALB2, ERVFRD-1,
ERVW-1, CDH1, IDO1, PDPN, FURIN, HAMP, ACOD1, NCAM1, LGALS3, CD47, TAC1, CD209, ARG2, ANPEP, FGF7, CST3, CTSS, AQP1, TP53, CXCL5, CCL20, CXCL9, CP, VAV1, CD5,
IRAK4, MMP2, CCRL2, MIF, IGF1, CYCS, RAG1, CXCR3, FGF2, CD28, PTGS1, CEACAM8, CLDN1, C5AR2, NT5E, BPI, CLDN7, CCN2, CCL21, SOCS3, PADI4, RIPK2, AZU1, NFE2L2, NEO1,
FOS, KRT7, IFNA2, ADIPOQ, LYVE1, IRAK3, MVK, THY1, ITGA4, FASLG, TRPV1, CHUK, IL6R, IFNAR1, NPPB, PPIG, PF4, MYH14, MAPK8, GHRL, TLR8, ITGA2B, PRKACG, PNLIP, DNAH8,
H3C12, MATK, PRKACB, PRKACA, CCL19, CD248, MARCHF7, ARRB2, PPP1CA, MME, CTLA4, IL27RA, CCK, VIM, HSPD1, SMAD3, H3-5, H3C13, CLEC6A, H3-4, IL9, CXCL13, SIRPA, RETNLB, ADM,
PIK3C3, H3-3B, CCL22, CD300A, GAST, ENG, CTRB2, AIF1, PRF1, GPX2, IFNA6, CTRB1, IFNA4, CCL17, REL, GPX6, GPX7, GPX8, ALOX5AP, IFNA17, KITLG, ANGPT2, GPX3, CDC42, APOA1,
GPX5, NLRP6, ARRB1, SPP1, CLEC1B, SPN, HPRT1, TYROBP, UNC5B, PLA2G10, IFNA5, TFPI, TMPRSS2, IFNA10, IFNA14, PLA2G2A, PAF1, IFNA16, IFNA21, IFNA7, IFNA13, FCER1G, IFNA8, CYP3A4, MMP12,
VEGFC, KRT20, TBX21, CTSC, NR3C2, REG3G, VIP, JAK1, SPI1, RAC2, GATA6, SIRT1, BAX, CCR6, ITGAE, ALPI, PPARA, CREB1, FGF9, MBL2, CMA1, OPTN, GZMB, MMP3, MB,
RELA, FGF6, IDO2, FGF10, GPR132, NLRP12, FGF16, ANGPT1, S100A12, FGF22, DPP4, ADAMTS13, FGF4, FGF20, DEFB4A, LTC4S, ELN, MSLN, F7, FGF18, FGF17, CD55, ADORA3, GP1BA, FUT4,
FGF5, CFTR, FGF3, CCR3, LYN, HCK, FGF8, TEK, ESAM, PLAU, RGMA, FABP1, DUSP1, MSR1, IRF1, IRF5, EPHX2, ENTPD1, IL1RAP, PEG10, JAM2, LCK, CTSL, SDC1, WT1,
TRIM31, VTN, RIPK1, MYC, CCL8, TBP, FGR, SPHK1, EGFR, LTA, CFP, HBEGF, C3AR1, PDCD1, HSPA4, ITGAD, FCN2, CR1, KDR, MAVS, ABCA1, RELB, SOCS1, IL27, DNTT,
CCL18, CD1D, CD59, ITGB1, PIK3C2A, CLEC4E, OLR1, IL6ST, GFER, CD48, SAA4, PPARGC1A, PTK2B, CTRL, PTX3, SERPING1, RIPK3, PABPC1L, IL17F, ADORA2A, AHR, NR4A1, CARD9, CR2, SERPINF2,
PROCR, MMP1, HRH2, NCF2, PLA2G4A, ANGPTL4, IKBKG, ADAM10, IL10RA, IRF4, LTB4R2, AHSG, THPO, SAA2-SAA4, IL7R, CSF3R, ADORA2B, APP, GRK2, ALOX15B, TXN, CD93, H2BC21, C4A, CDX2,
TRAF3, PDGFRA, BTK, PLCG2, SMAD2, XPR1, BCL2L1, TSC22D3, CYBA, IL17RA, CCL7, CPB2, NCF4, PTEN, PANX1, OGA, MYOM2, GATA3, CD9, XDH, NR3C1, SLC5A12, STAT5A, VSIG4, CD83,
TXNIP, IL4R, CHGA, NPPA, IFIH1, TBK1, STAT5B, CD63, ESPN, IL1R2, CXCL11, ESR1, CGAS, C4B, PF4V1, NAIP, GPBAR1, MLKL, TNFSF10, ACR, THBS1, GSDMA, CD276, HMGCR, GSK3B,
ADRB2, REG1A, CPB1, HSPA1B, FBXL2, F2R, TRPA1, PSTPIP1, KEAP1, CASP5, ERBB2, CD46, ALOX12, PTPN11, RAG2, CD177, DEFB103A, CDH17, KRT18, AVPR2, TNFSF11, GPR37, AXL, RETN, SIGLEC1,
MUC1, IKBKE, BECN1, IFNL3, CISH, FERMT3, ACKR2, TIMP2, FFAR2, IL2RA, MUC2, MX1, CASP9, GAS6, HSP90AB1, CCR8, TLN1, S1PR2, HSP90AA1, PELI2, HDC, MLN, SH2D3A, STC1, ISG15,
NR1I2, PCNA, IRF7, CD300LF, EZR, P2RY2, RDX, PPARD, S1PR4, SYP, HRH4, P2RX7, CLDN2, NGF, CCL1, BCKDHA, OSM, NOS1, TGFA, ANXA8, PLAUR, PPIA, KRAS, EIF2AK2, ASZ1,
TMPRSS15, DEFA1B, BRCC3, IRF8, PTAFR, CYSLTR1, STAB2, CD38, BCL6, MAPK13, SERPINB2, TNFAIP3, HPX, ATG16L1, FADD, SERPINF1, ACKR1, IL11, MFGE8, ALK, PELI1, CALR, PDGFRB, NLRP7, ADGRB1,
COL3A1, MOG, NFKBIZ, ABRAXAS2, TREM2, CD1C, GUSB, CD27, CD99L2, VEGFD, ENO2, RABIF, CAV1, IFI16, CADM1, NOX4, SLCO6A1, CALM3, ZFP36, HPGD, CBS, CLDN5, CD79A, SMAD7, MMP13,
NR0B2, IREB2, CRYGC, MSN, BRAF, FAT1, CD33, FOXO1, PKM, FOXO3, IRAK2, NTRK1, HECA, CD5L, AOC1, FFAR4, CD3E, MAPK14, PSMA7, RTN4IP1, ESM1, CXCL16, P2RY6, UCP2, MAPK12,
SLC2A1, CD2, CCL24, ACHE, JAML, TYK2, CLPP, PTGER3, TNNI3, ATG5, ADK, IL37, NQO1, ICAM3, ALPP, LPL, HDAC6, PGLYRP1, TBL1X, TNFRSF8, PLXNC1, PREX1, LGR6, CRH, LIF,
ATF3, EPRS1, TREML1, DEFB1, HDAC9, S100A10, CYP2C19, P2RY12, RAD51, PYDC1, NELFCD, GLB1, CALML6, CALML4, MAP1LC3B, MCL1, PDCD1LG2, HAVCR2, GBP5, CALML3, CALML5, ADCYAP1, S1PR3, PRKCA, CYP1A1,
SNAI1, S100A8, TFRC, KLRK1, POTEF, NTAN1, PXN, FAS, NCR1, MMP7, MAP3K7, OXT, VDAC1, F8, PELI3, TNFSF13B, SIGIRR, FLT1, ALDH7A1, GP6, AOAH, GNRH1, STX2, PPP6R3, MAP2K1,
BMP7, CD1B, F10, PARP1, BDNF, NFKB2, APCS, CIITA, ST8SIA2, SOD3, ALPL, PRKD1, LCP2, CCND1, CHIA, MADCAM1, CTSD, IL33R, CD24, CXCR5, CCL25, CEACAM1, LRP1, FLT3, VAV3,
ABCG1, MAPK11, FLT4, CHIT1, FBL, TNFRSF1B, ALPG, ATP7A, EIF2AK3, CFB, NOX1, EPCAM, APOB, XIAP, TIA1, ANXA2, S100A4, AGTR1, MC3R, CHAT, GJA1, ANKRD54, CIRBP, ITGA2, CD99,
TICAM2, GLG1, COL1A2, RPS6KB1, TSLP, SCIN, DUOX1, TFAM, AQP2, SHPK, CXCR6, RAMP1, SIRT3, KRT5, CYP2E1, PNPLA3, TTC7A, ENTPD8, TRAT1, CXCL6, HSPA5, WAS, HRH1, BCL2L11, TGFBR1,
CREG1, PTGIR, RNASE3, SLAMF1, HOXB8, RNF31, FYN, GC, OXA1L, FCN1, CD300LB, ABCB11, SUCNR1, ITIH4, TXNDC9, LPIN2, CCR9, CEBPB, LEPR, DEFB4B, AREG, S100B, PON1, DHX58, EPAS1,
SHARPIN, GFAP, SQSTM1, DOCK2, FGF13, GGT1, NLRP4, RNASE2, CCL13, PROX1, FGF23, UNC5A, IL36R, TLN2, IGFBP7, MSTN, XCR1, ABCB4, IL10RB, CD74, SFTPD, COL1A1, HSPE1, TJP2, ENO1,
F5, RHBDF2, SOD2, CYP51A1, TGFB2, PLK4, HEPH, SAG, VCL, HSPB3, SMPDL3B, NRP1, EGLN3, SMPD1, CPA3, KRT19, IL36RN, LAMP1, AMBP, S1PR1, TBXA2R, PYY, DEFB136, PPBP, DEFB130B,
BSG, H2AC20, SIRPG, H2AC18, IRGM, MCAM, EDNRB, PDCD4, AMY1B, ALDH18A1, BCL10, BCR, TYRP1, ENTPD3, NPHS1, SEMA4D, MET, CLEC10A, AFDN, SCT, HSD11B2, MUC5AC, FBXO32, FCAR, IL23A,
NTS
